Gene set: GOBP_REGULATION_OF_SYNAPTIC_VESICLE_EXOCYTOSIS
Species: Mus musculus
Database: MSigDB 2026.2.Mm, GO biological process
Description: regulation of synaptic vesicle exocytosis
Exact source: GO:2000300

Members (72):
- Stxbp5l (syntaxin binding protein 5-like)
- Rap1b (RAS related protein 1b)
- Rims4 (regulating synaptic membrane exocytosis 4)
- Prepl (prolyl endopeptidase-like)
- Ppp3ca (protein phosphatase 3, catalytic subunit, alpha isoform)
- Dnm1l (dynamin 1-like)
- P2rx7 (purinergic receptor P2X, ligand-gated ion channel, 7)
- P2rx2 (purinergic receptor P2X, ligand-gated ion channel, 2)
- Syt1 (synaptotagmin I)
- Dtnbp1 (dystrobrevin binding protein 1)
- Cacnb4 (calcium channel, voltage-dependent, beta 4 subunit)
- Cask (calcium/calmodulin dependent serine protein kinase)
- Kcnh1 (potassium voltage-gated channel, subfamily H (eag-related), member 1)
- Cacna1d (calcium channel, voltage-dependent, L type, alpha 1D subunit)
- Prkca (protein kinase C, alpha)
- Vps18 (VPS18 CORVET/HOPS core subunit)
- Nlgn1 (neuroligin 1)
- Cacna1e (calcium channel, voltage-dependent, R type, alpha 1E subunit)
- Braf (B-Raf proto-oncogene, serine/threonine kinase)
- Rab5a (RAB5A, member RAS oncogene family)
- Syt8 (synaptotagmin VIII)
- Snap29 (synaptosomal-associated protein 29)
- Syt4 (synaptotagmin IV)
- Rab11b (RAB11B, member RAS oncogene family)
- Stxbp5 (syntaxin binding protein 5 (tomosyn))
- Rab3gap1 (RAB3 GTPase activating protein subunit 1)
- Sv2b (synaptic vesicle glycoprotein 2b)
- Slc4a8 (solute carrier family 4 (anion exchanger), member 8)
- Git1 (GIT ArfGAP 1)
- Syt2 (synaptotagmin II)
- Gpr151 (G protein-coupled receptor 151)
- P2ry4 (pyrimidinergic receptor P2Y, G-protein coupled, 4)
- Fbxo45 (F-box protein 45)
- Tprg1l (transformation related protein 63 regulated 1 like)
- Snapin (SNAP-associated protein)
- Cacna1b (calcium channel, voltage-dependent, N type, alpha 1B subunit)
- Syn1 (synapsin I)
- Calm2 (calmodulin 2)
- Calm3 (calmodulin 3)
- Pfn2 (profilin 2)
- Fbxl20 (F-box and leucine-rich repeat protein 20)
- Git2 (GIT ArfGAP 2)
- Rab3a (RAB3A, member RAS oncogene family)
- Prkcb (protein kinase C, beta)
- Lrrk2 (leucine-rich repeat kinase 2)
- Cadps (Ca2+-dependent secretion activator)
- Rims2 (regulating synaptic membrane exocytosis 2)
- Ncs1 (neuronal calcium sensor 1)
- Syt13 (synaptotagmin XIII)
- Cspg5 (chondroitin sulfate proteoglycan 5)
- Htr1b (5-hydroxytryptamine (serotonin) receptor 1B)
- Rap1a (Rap1a member of RAS oncogene family)
- Fmr1 (fragile X messenger ribonucleoprotein 1)
- Prkcg (protein kinase C, gamma)
- Cdk5 (cyclin dependent kinase 5)
- P2ry1 (purinergic receptor P2Y, G-protein coupled 1)
- Rims1 (regulating synaptic membrane exocytosis 1)
- Sv2c (synaptic vesicle glycoprotein 2c)
- Rims3 (regulating synaptic membrane exocytosis 3)
- P2rx1 (purinergic receptor P2X, ligand-gated ion channel, 1)
- Ppfia2 (protein tyrosine phosphatase, receptor type, f polypeptide (PTPRF), interacting protein (liprin), alpha 2)
- Calm1 (calmodulin 1)
- Atp2a2 (ATPase, Ca++ transporting, cardiac muscle, slow twitch 2)
- Bcl2l1 (BCL2-like 1)
- Wnt7a (WNT family member 7A)
- Syt5 (synaptotagmin V)
- Npy (neuropeptide Y)
- Htr1d (5-hydroxytryptamine (serotonin) receptor 1D)
- P2ry2 (purinergic receptor P2Y, G-protein coupled 2)
- Npy1r (neuropeptide Y receptor Y1)
- Dvl1 (dishevelled segment polarity protein 1)
- Unc13b (unc-13 homolog B)
